# septin ring organization

Organism: Bos taurus
Source: Gene Ontology annotations
Aspect: biological process
Evidence codes: IBA biological aspect of ancestor

Control of the formation, spatial distribution, and breakdown of the septin ring.

Genes annotated directly (1):
- RTKN (rhotekin): involved in, IBA

Further genes annotated to more specific terms (1):
SEPTIN12

Identifier: GO:0031106
Synonyms: septin ring organisation
Parent terms: is a septin cytoskeleton organization
Child terms with annotated genes: septin ring assembly (1)
